Organism: Homo sapiens
Source: ChEA3 tissue library, heart
Content: genes co-expressed with the factor in samples of this tissue

Co-expressed genes (300):
KAT2A, DPH7, SGSM3, CXXC1, TRMT2A, TCEA2, STARD3, AKAP8L, IFT27, NELFCD, SCNN1D, POLL, DMAP1, PPOX, INPP5E, INPPL1, LRCH4, PTOV1, CLASRP, GPS1, AAMP, INO80E, GPX4, PRKRIP1, ATG4B,
HEXD, SH3GLB2, RECQL5, NAA80, NAT9, MUS81, TOP3B, NPEPL1, RHOT2, USP20, TMEM94, COASY, REEP2, ZNF775, ZNF276, FAM193B, PLA2G4B, MAPRE3, MED24, ANKZF1, GRIPAP1, DEAF1, TBC1D13, TMEM234, YJEFN3,
STRADA, MLST8, RFXANK, TAB1, ACBD4, WDR6, TBC1D10B, HDAC10, PABPN1, BRAT1, MIB2, PRCC, ZNF446, ZFAND2B, RAPGEFL1, SNAPC4, SAT2, CHERP, AUP1, DUS1L, CHCHD6, TYK2, FAM50A, SAMD10, TUBG2,
ABCA7, PIDD1, OTUB1, BAP1, CDK9, MTHFSD, KIFC2, LZTR1, LAMTOR2, TSNARE1, ACAP3, ZBTB17, FARSA, MBD1, ZFYVE21, GGT7, ANO8, POLM, ARHGEF1, PQBP1, KATNB1, LRRC45, CHKB, CCDC22, PPP2R1A,
TAF1C, COPE, RHPN1, STK11IP, DXO, RHBDD3, CHST10, TECR, FKBP8, FBF1, LRRC75B, TMEM222, SHARPIN, PAF1, STRA13, CNOT3, NDOR1, SIN3B, ZFPL1, CCS, TJAP1, SREBF2, MANBAL, UROD, TMEM175,
CNTROB, PTDSS2, ATAD3A, HDAC6, TRPC4AP, PCED1A, LRWD1, ZNF444, SPPL2B, COQ4, COPS6, GRB2, ACTR1A, PPIL2, ELAC2, ZNF76, ZNF777, TRMU, SGTA, TMEM161A, SLC26A6, ARRDC1, FNTB, POLDIP3, EBF4,
RFNG, APBB1, AGAP3, RUSF1, CTBP1, PPP6R1, PCIF1, SPIN2B, STX4, GAK, PRPF40B, PIH1D1, VPS37D, ATG16L2, STYXL1, ADAMTS13, ZNF580, ILKAP, NOC4L, BAK1, TTC31, GABBR1, RAB40C, PRMT1, TMED1,
CLK2, ZBTB48, CENPT, MATCAP1, MAPK8IP3, UCKL1, CDK5RAP3, XAB2, NELFB, SCMH1, SCRN2, COG4, VPS16, PRDX5, ZFTRAF1, PIGQ, PGGHG, TMEM129, CLCNKB, SCRIB, PIAS3, P4HTM, DCPS, DDX51, SH2B1,
PTPN23, PPP6R2, FBXL6, ZNF653, RABEP2, MARK2, NISCH, OSBPL7, GUK1, AKAP17A, PACS2, B4GALT3, WASH2P, TRABD, ERI3, KLHDC3, GPR108, CMTR1, RNF167, RAVER1, INO80B, DHX34, GGA1, AGPAT1, RGS14,
SPAG7, THYN1, UBE2L6, CCDC124, GMPPA, CORO7, SUGP2, GIGYF1, SNRNP70, QARS, RHBDD2, LPCAT4, LIME1, TMEM8B, SEC24C, HMG20B, CUEDC2, RTN2, FBXO44, MTCH1, FGD1, APBB3, FAM3A, ASPSCR1, TAF6,
TAF6L, KHK, PDE6B, NCAPH2, ZSCAN18, ZNF467, NRBP1, ZNF517, CTNNBL1, UBA1, ERAL1, ALDH4A1, CDIP1, ARL16, PRR14, HAGHL, IFT140, RAB11FIP3, PSMB7, YJU2B, ADCK5, SUPT5H, GIT1, IFFO1, MAP2K2,
GCHFR, RNF31, CD81, TMEM63B, PAXX, CCDC61, SLC26A11, TMEM219, RBM42, GNB2, SCAMP3, YJU2, UBE2M, CCDC167, INTS9, GLI4, RTEL1, PUF60, TMEM25, REEP4, ZNF212, REPIN1, GORASP1, INTS11, ZNF696

Transcription factor: ZNF692 (zinc finger protein 692)
